Organism: Mus musculus
Source: MSigDB 2026.2.Mm, GO biological process

Members (38):
- Adgrf2 (adhesion G protein-coupled receptor F2)
- Adgrf4 (adhesion G protein-coupled receptor F4)
- Alpl (alkaline phosphatase, liver/bone/kidney)
- Amelx (amelogenin, X-linked)
- Amtn (amelotin)
- Ank (progressive ankylosis)
- Aspn (asporin)
- Bcor (BCL6 interacting corepressor)
- Cftr (CF transmembrane conductance regulator)
- Cnnm4 (cyclin M4)
- Col1a1 (collagen, type I, alpha 1)
- Dicer1 (dicer 1, ribonuclease type III)
- Dmp1 (dentin matrix protein 1)
- Dspp (dentin sialophosphoprotein)
- Enam (enamelin)
- Enpp1 (ectonucleotide pyrophosphatase/phosphodiesterase 1)
- Fam20a (FAM20A, golgi associated secretory pathway pseudokinase)
- Fam20c (FAM20C, golgi associated secretory pathway kinase)
- Fgfr1 (fibroblast growth factor receptor 1)
- Foxo1 (forkhead box O1)
- Hacd1 (3-hydroxyacyl-CoA dehydratase 1)
- Itgb6 (integrin beta 6)
- Klk4 (kallikrein related-peptidase 4 (prostase, enamel matrix, prostate))
- Msx2 (msh homeobox 2)
- Nectin1 (nectin cell adhesion molecule 1)
- Odaph (odontogenesis associated phosphoprotein)
- Ppara (peroxisome proliferator activated receptor alpha)
- Rogdi (rogdi homolog)
- Slc4a2 (solute carrier family 4 (anion exchanger), member 2)
- Sp7 (Sp7 transcription factor 7)
- Stim1 (stromal interaction molecule 1)
- Tbx1 (T-box 1)
- Tcirg1 (T cell, immune regulator 1, ATPase, H+ transporting, lysosomal V0 protein A3)
- Tfap2a (transcription factor AP-2, alpha)
- Tspear (thrombospondin type laminin G domain and EAR repeats)
- Wdr72 (WD repeat domain 72)
- Wls (wntless WNT ligand secretion mediator)
- Wnt6 (WNT family member 6)

Gene list: GOBP_TOOTH_MINERALIZATION
tooth mineralization
Exact source: GO:0034505
